Organism: Rattus norvegicus
Source: Rat Genome Database disease ontology annotations
Evidence codes: ISO sequence orthology

Genes annotated directly (1):
- Ppa2 (inorganic pyrophosphatase 2): ISO from OMIM; ISO from ClinVar PMID:25741868

Disease: Alcohol-Induced Sudden Cardiac Failure
Identifier: DOID:9004710
Synonyms: SCFAI
Parent terms: is a Alcohol-Related Disorders; is a Sudden Cardiac Death
